Organism: Mus musculus
Source: miEAA, NPInter mature

microRNAs (35):
- mmu-miR-19a-3p
- mmu-miR-105
- mmu-miR-467b-3p
- mmu-miR-466g
- mmu-miR-302a-3p
- mmu-miR-291b-3p
- mmu-miR-130b-3p
- mmu-miR-6389
- mmu-miR-9-3p
- mmu-miR-30a-3p
- mmu-miR-541-5p
- mmu-miR-199b-3p
- mmu-miR-1931
- mmu-miR-295-3p
- mmu-miR-320-3p
- mmu-miR-302c-3p
- mmu-miR-301b-3p
- mmu-miR-130c
- mmu-miR-201-5p
- mmu-miR-30e-3p
- mmu-miR-19b-3p
- mmu-miR-6341
- mmu-miR-199a-3p
- mmu-miR-291a-3p
- mmu-miR-302b-3p
- mmu-miR-721
- mmu-miR-130a-3p
- mmu-miR-216b-5p
- mmu-miR-335-3p
- mmu-miR-294-3p
- mmu-miR-216a-5p
- mmu-miR-302d-3p
- mmu-miR-301a-3p
- mmu-miR-1894-3p
- mmu-miR-1198-5p

microRNA set: Wdr1
